Set: positive regulation of neuron death (GO:1901216)
Species: Caenorhabditis elegans
Database: WormEnrichr library GO Biological Process AutoRIF Predicted zscore
Set type: genes predicted for the term from their co-expression with genes already linked to it

Genes (200):
sol-1, F13E9.11, ttx-1, vab-15, F32D1.3, daf-19, myrf-2, bbs-1, hlh-30, scpl-3, Y97E10AR.1, sma-9, apt-9, madd-4, pha-4, dlg-1, plx-2, calf-1, bbs-8, ldb-1, egl-38, syg-2, unc-73, kin-29, Y43F8C.3,
unc-36, osm-12, F54E4.3, F26E4.3, nhr-1, pde-4, syg-1, islo-1, ift-139, Y64G10A.7, qui-1, atgp-1, W03G11.4, C29H12.6, gpb-1, kvs-2, aex-3, unc-3, B0198.3, F53C3.5, ceh-45, R05G6.10, lin-11, dma-1, mks-3,
miz-1, unc-9, H11E01.3, C14A11.2, rig-1, ddr-1, dep-1, bam-2, jnk-1, smp-1, H10D18.1, Y102A11A.9, zag-1, unc-44, rgs-1, unc-79, tbx-2, magi-1, ceh-34, scd-1, rig-5, mab-20, lntl-1, jip-1, R03H10.2,
exp-2, dop-5, acy-1, lin-59, Y54G2A.26, arcp-1, sfrp-1, F54C8.6, ttyh-1, che-12, cmk-1, unc-30, K05F1.6, ptp-3, rsf-1, hbl-1, nrx-1, T28D6.4, spc-1, bbs-2, daf-3, ceh-6, rbf-1, lim-4, unc-2,
sup-37, rrc-1, set-19, stn-2, bug-1, madd-2, pag-3, che-2, unc-16, F21C10.3, vab-3, dyf-1, syd-9, F26F12.3, clc-6, K10C3.4, cutl-26, unc-86, lgc-39, ast-1, gpr-158, ceh-31, shn-1, dip-2, abts-3,
gogo-1, znf-474, ddr-2, F25F8.1, eri-12, mapk-15, Y73F8A.5, ric-19, cka-2, F07A5.4, zig-8, cfi-1, nlr-1, exc-7, aat-3, zfp-1, tbc-7, K02A6.3, T01D3.3, ifta-2, unc-10, T04F8.9, fmil-1, bbs-9, cdh-9,
lad-2, jac-1, cpna-5, inpp-1, K09F5.6, dyf-18, max-1, unc-115, mdl-1, hlb-1, jmjd-3.1, C35E7.4, unc-53, unc-70, osm-5, lron-11, lrch-1, ctbp-1, syd-1, agr-1, zfh-2, lgc-4, slo-1, mec-18, zoo-1,
twf-2, plc-1, F47G4.4, unc-24, F28E10.1, unc-14, sad-1, egl-30, mec-7, hst-3.2, ZK287.1, ptp-1, coel-1, rig-3, olrn-1, ajm-1, ces-1, F10E7.9, hda-4, lim-7, arrd-4, lin-17, zchc-1A, Y9C2UA.1, ncam-1
